FOXD3-AS1 (FOXD3 antisense RNA 1)
Homo sapiens, LncTarD

Positively regulated targets (6):
- CDK6 (cyclin dependent kinase 6): Non-small cell lung cancer, ceRNA(miR-135a-5p), apoptosis process(-);cell proliferation(+); PMID 34733371
- DCTN6 (dynactin subunit 6): Thyroid cancer, cell proliferation(+); PMID 31678422
- MAP3K2 (mitogen-activated protein kinase kinase kinase 2): Skin melanoma, ceRNA(miR-325), cell proliferation(+);cell invasion(+);cell migration(+); PMID 31541886
- MMP2 (matrix metallopeptidase 2): Thyroid cancer, cell invasion(+);cell migration(+); PMID 31678422
- RICTOR (RPTOR independent companion of MTOR complex 2): Hepatocellular carcinoma, ceRNA(miR-335), cell growth(+);cell invasion(+);AKT signaling pathway(+); PMID 32191537
- SIRT1 (sirtuin 1): Colorectal cancer, ceRNA(miR-135a-5p), cell proliferation(+);cell metastasis(+);cell invasion(+);cell cycle(+);apoptosis process(-); PMID 31058315

Negatively regulated targets (5):
- CCND1 (cyclin D1): Thyroid cancer, cell proliferation(+); PMID 31678422
- miR-296-5p: Thyroid cancer, sponge, cell proliferation(+);cell motility(+);TGF-beta/SMAD signaling pathway(+); PMID 31678422
- MIR150 (microRNA 150): Lung injury, sponge, apoptosis process(+); PMID 28655711
- MMP9 (matrix metallopeptidase 9): Thyroid cancer, cell invasion(+);cell migration(+); PMID 31678422
- PCNA (proliferating cell nuclear antigen): Thyroid cancer, cell proliferation(+); PMID 31678422
